# UUUGCAC

Organism: Homo sapiens
Source: miEAA, miRBase Seed family mature

microRNAs (2):
hsa-miR-507 hsa-miR-557
